Organism: Macaca mulatta
Source: Gene Ontology annotations
Aspect: cellular component
Evidence codes: IEA electronic annotation

Genes annotated directly (2):
- ITGB5: part of, IEA
- ITGAV: part of, IEA

GO term: integrin alphav-beta5 complex
An integrin complex that comprises one alphav subunit and one beta5 subunit.
Identifier: GO:0034684
Synonyms: alphav-beta5 integrin complex
Parent terms: is a integrin complex
